coronary artery disease
Xenopus laevis, Alliance of Genome Resources disease annotations

An artery disease that is characterized by plaque building up along the inner walls of the arteries of the heart resulting in a narrowing of the arteries and a reduced blood supply to the cardiac muscles.

Identifier: DOID:3393
Synonyms: coronary arteriosclerosis; Coronary Artery Diseases; CORONARY ARTERY DISORDER; Coronary Atherosclerosis; Ischemic Heart Disease; myocardial ischemia
Parent terms: is a artery disease; is a arteriosclerosis; is a Coronary Disease
Child terms with annotated genes: coronary stenosis (33); myocardial infarction (216); intermediate coronary syndrome (33)
Evidence codes: IEA electronic annotation

Associated genes (238):
- bche.L: implicated via orthology, IEA based on BCHE (Hsa)
- serpinf2.L: marker via orthology, IEA based on SERPINF2 (Hsa)
- eng.S: marker via orthology, IEA based on ENG (Hsa)
- ercc5.L: marker via orthology, IEA based on ERCC5 (Hsa)
- vtn.L: marker via orthology, IEA based on VTN (Hsa)
- ngf.L: marker via orthology, IEA based on NGF (Hsa)
- bche.S: implicated via orthology, IEA based on BCHE (Hsa)
- tnni3.L: marker via orthology, IEA based on TNNI3 (Hsa)
- apoa5.L: implicated via orthology, IEA based on APOA5 (Hsa)
- adipoq.S: marker via orthology, IEA based on ADIPOQ (Hsa) | implicated via orthology, IEA based on ADIPOQ (Hsa)
- agxt2.S: implicated via orthology, IEA based on AGXT2 (Hsa)
- ece1.S: implicated via orthology, IEA based on ECE1 (Hsa)
- pecam1.L: implicated via orthology, IEA based on PECAM1 (Hsa)
- srebf2.S (sterol regulatory element binding transcription factor 2 S homeolog): marker via orthology, IEA based on SREBF2 (Hsa)
- ephx2.L: implicated via orthology, IEA based on EPHX2 (Hsa)
- pappa.L: marker via orthology, IEA based on PAPPA (Hsa)
- ngf.S: marker via orthology, IEA based on NGF (Hsa)
- sod3.S: implicated via orthology, IEA based on SOD3 (Hsa)
- xrcc3.L: implicated via orthology, IEA based on XRCC3 (Hsa)
- gja4.L: implicated via orthology, IEA based on GJA4 (Hsa)
- tek.S: marker via orthology, IEA based on TEK (Hsa)
- lepr.L: implicated via orthology, IEA based on LEPR (Hsa)
- xrcc1.L: implicated via orthology, IEA based on XRCC1 (Hsa)
- fgb.L: implicated via orthology, IEA based on FGB (Hsa)
- vim.L (vimentin L homeolog): marker via orthology, IEA based on VIM (Hsa)
- cdh5.S: marker via orthology, IEA based on CDH5 (Hsa)
- lipc.L: implicated via orthology, IEA based on LIPC (Hsa)
- agtr1.L: implicated via orthology, IEA based on AGTR1 (Hsa)
- kl.S: implicated via orthology, IEA based on KL (Hsa)
- pnpla3.L: implicated via orthology, IEA based on PNPLA3 (Hsa)
- rora.S: marker via orthology, IEA based on RORA (Hsa)
- crp.2.S: marker via orthology, IEA based on CRP (Hsa)
- cyp2r1.S: implicated via orthology, IEA based on CYP2R1 (Hsa)
- rora.L (RAR related orphan receptor A L homeolog): marker via orthology, IEA based on RORA (Hsa)
- lta.S: implicated via orthology, IEA based on LTA (Hsa)
- irs1.L: implicated via orthology, IEA based on IRS1 (Hsa)
- itga2.L: implicated via orthology, IEA based on ITGA2 (Hsa)
- agxt2.L (alanine--glyoxylate aminotransferase 2 L homeolog): implicated via orthology, IEA based on AGXT2 (Hsa)
- kl.L: implicated via orthology, IEA based on KL (Hsa)
- bchel.S: implicated via orthology, IEA based on BCHE (Hsa)
- cyba.S: implicated via orthology, IEA based on CYBA (Hsa)
- abcc6.L: implicated via orthology, IEA based on ABCC6 (Hsa)
- hspd1.L: implicated via orthology, IEA based on HSPD1 (Hsa)
- clcn6.L: implicated via orthology, IEA based on CLCN6 (Hsa)
- edn1.L: marker via orthology, IEA based on EDN1 (Hsa) | implicated via orthology, IEA based on EDN1 (Hsa)
- il6.S: marker via orthology, IEA based on IL6 (Hsa)
- hnf1a.S: implicated via orthology, IEA based on HNF1A (Hsa)
- crp.2.L: marker via orthology, IEA based on CRP (Hsa)
- f2.L: implicated via orthology, IEA based on F2 (Hsa)
- ccr2.S: implicated via orthology, IEA based on CCR2 (Hsa)
- acp1.S: implicated via orthology, IEA based on ACP1 (Hsa)
- mmp1.L: implicated via orthology, IEA based on MMP1 (Hsa)
- lipg.L: implicated via orthology, IEA based on LIPG (Hsa)
- acp1.L (acid phosphatase 1 L homeolog): implicated via orthology, IEA based on ACP1 (Hsa)
- hsd11b1.L: marker via orthology, IEA based on HSD11B1 (Hsa)
- apob.L: implicated via orthology, IEA based on APOB (Hsa)
- nppa.S (natriuretic peptide A S homeolog): implicated via orthology, IEA based on NPPA (Hsa)
- nampt.S: marker via orthology, IEA based on NAMPT (Hsa)
- acat2.L (acetyl-CoA acetyltransferase 2 L homeolog): implicated via orthology, IEA based on ACAT2 (Hsa)
- serpinf2.S (serpin peptidase inhibitor, clade F (alpha-2 antiplasmin, pigment epithelium derived factor), member 2 S homeolog): marker via orthology, IEA based on SERPINF2 (Hsa)
- tnfrsf11b.S: marker via orthology, IEA based on TNFRSF11B (Hsa)
- mylkl.L: implicated via orthology, IEA based on MYLK (Hsa)
- lum.S: implicated via orthology, IEA based on LUM (Hsa)
- il10.L: implicated via orthology, IEA based on IL10 (Hsa) | marker via orthology, IEA based on IL10 (Hsa)
- adipoq.L: marker via orthology, IEA based on ADIPOQ (Hsa) | implicated via orthology, IEA based on ADIPOQ (Hsa)
- gpx1.S: marker via orthology, IEA based on GPX1 (Hsa)
- gsr.L: marker via orthology, IEA based on GSR (Hsa)
- vdr.S: implicated via orthology, IEA based on VDR (Hsa)
- srebf2.L: marker via orthology, IEA based on SREBF2 (Hsa)
- gck.S: implicated via orthology, IEA based on GCK (Hsa)
- ercc2.L: implicated via orthology, IEA based on ERCC2 (Hsa)
- sod1.S: marker via orthology, IEA based on SOD1 (Hsa)
- serpine1.L: implicated via orthology, IEA based on SERPINE1 (Hsa)
- nnmt.L: marker via orthology, IEA based on NNMT (Hsa)
- esr1.L: implicated via orthology, IEA based on ESR1 (Hsa)
- bchel.L: implicated via orthology, IEA based on BCHE (Hsa)
- nos2.L: marker via orthology, IEA based on NOS2 (Hsa) | implicated via orthology, IEA based on NOS2 (Hsa)
- fabp2.L: implicated via orthology, IEA based on FABP2 (Hsa)
- cubn.L: implicated via orthology, IEA based on CUBN (Hsa)
- apoa1.S: marker via orthology, IEA based on APOA1 (Hsa)
- soat2.L: implicated via orthology, IEA based on SOAT2 (Hsa)
- apoa1.L: marker via orthology, IEA based on APOA1 (Hsa)
- lpl.S (lipoprotein lipase S homeolog): implicated via orthology, IEA based on LPL (Hsa)
- soat2.S: implicated via orthology, IEA based on SOAT2 (Hsa)
- crp.4.L: marker via orthology, IEA based on CRP (Hsa)
- hmgcr.S: implicated via orthology, IEA based on HMGCR (Hsa)
- nos2.S: marker via orthology, IEA based on NOS2 (Hsa) | implicated via orthology, IEA based on NOS2 (Hsa)
- hnrnpk.S (heterogeneous nuclear ribonucleoprotein K S homeolog): implicated via orthology, IEA based on HNRNPK (Hsa)
- ampd1.L: implicated via orthology, IEA based on AMPD1 (Hsa)
- lpl.L: implicated via orthology, IEA based on LPL (Hsa)
- tcf21.L: implicated via orthology, IEA based on TCF21 (Hsa)
- mthfr.L: implicated via orthology, IEA based on MTHFR (Hsa)
- hmox1.S: implicated via orthology, IEA based on HMOX1 (Hsa)
- il10.S: marker via orthology, IEA based on IL10 (Hsa) | implicated via orthology, IEA based on IL10 (Hsa)
- cpe.L: implicated via orthology, IEA based on CPE (Hsa)
- ngfr.S: marker via orthology, IEA based on NGFR (Hsa)
- xrcc1.S: implicated via orthology, IEA based on XRCC1 (Hsa)
- esr2.L: implicated via orthology, IEA based on ESR2 (Hsa)
- gpx3.L: marker via orthology, IEA based on GPX3 (Hsa)
- serpina1.L: marker via orthology, IEA based on SERPINA1 (Hsa)
- lepr.S: implicated via orthology, IEA based on LEPR (Hsa)
- ldlr.L: implicated via orthology, IEA based on LDLR (Hsa)
- map3k7.L: marker via orthology, IEA based on MAP3K7 (Hsa)
- gstt1.L: implicated via orthology, IEA based on GSTT1 (Hsa)
- vdr.L: implicated via orthology, IEA based on VDR (Hsa)
- ccr2.L: implicated via orthology, IEA based on CCR2 (Hsa)
- pdgfd.L: implicated via orthology, IEA based on PDGFD (Hsa)
- wrn.L: implicated via orthology, IEA based on WRN (Hsa)
- mmp9.2.S: implicated via orthology, IEA based on MMP9 (Hsa)
- il6.L (interleukin 6 L homeolog): marker via orthology, IEA based on IL6 (Hsa)
- mmp3.L: implicated via orthology, IEA based on MMP3 (Hsa)
- pon2.L: implicated via orthology, IEA based on PON2 (Hsa)
- mmp9.S: implicated via orthology, IEA based on MMP9 (Hsa)
- mmp1.S: implicated via orthology, IEA based on MMP1 (Hsa)
- lipg.S: implicated via orthology, IEA based on LIPG (Hsa)
- brinp3.S (bone morphogenetic protein/retinoic acid inducible neural-specific 3 S homeolog): implicated via orthology, IEA based on BRINP3 (Hsa)
- il1b.L: marker via orthology, IEA based on IL1B (Hsa)
- irs1.S (insulin receptor substrate 1 S homeolog): implicated via orthology, IEA based on IRS1 (Hsa)
- hmox1.L: implicated via orthology, IEA based on HMOX1 (Hsa)
- parl.L (presenilin associated, rhomboid-like L homeolog): implicated via orthology, IEA based on PARL (Hsa)
- tek.L: marker via orthology, IEA based on TEK (Hsa)
- vim.2.L: marker via orthology, IEA based on VIM (Hsa)
- ppara.S: implicated via orthology, IEA based on PPARA (Hsa)
- acat2.S: implicated via orthology, IEA based on ACAT2 (Hsa)
- pappa.S: marker via orthology, IEA based on PAPPA (Hsa)
- agtr1.S: implicated via orthology, IEA based on AGTR1 (Hsa)
- cbs.S: implicated via orthology, IEA based on CBS (Hsa)
- fto.L: implicated via orthology, IEA based on FTO (Hsa)
- dab2ip.L: implicated via orthology, IEA based on DAB2IP (Hsa)
- gck.L: implicated via orthology, IEA based on GCK (Hsa)
- phactr1.L: implicated via orthology, IEA based on PHACTR1 (Hsa)
- pla2g7.L: marker via orthology, IEA based on PLA2G7 (Hsa) | implicated via orthology, IEA based on PLA2G7 (Hsa)
- apoe.S (apolipoprotein E S homeolog): implicated via orthology, IEA based on APOE (Hsa)
- ppara.L: implicated via orthology, IEA based on PPARA (Hsa)
- ptpn1.S: implicated via orthology, IEA based on PTPN1 (Hsa)
- mlxipl.L: implicated via orthology, IEA based on MLXIPL (Hsa)
- lum.L: implicated via orthology, IEA based on LUM (Hsa)
- clu.L: marker via orthology, IEA based on CLU (Hsa)
- map3k7.S (mitogen-activated protein kinase kinase kinase 7 S homeolog): marker via orthology, IEA based on MAP3K7 (Hsa)
- pecam1.S: implicated via orthology, IEA based on PECAM1 (Hsa)
- ddah1.S (dimethylarginine dimethylaminohydrolase 1 S homeolog): implicated via orthology, IEA based on DDAH1 (Hsa)
- tnfrsf1a.S: marker via orthology, IEA based on TNFRSF1A (Hsa)
- lrp8.S: implicated via orthology, IEA based on LRP8 (Hsa)
- nppa.L: implicated via orthology, IEA based on NPPA (Hsa)
- cpe.S: implicated via orthology, IEA based on CPE (Hsa)
- nampt.L: marker via orthology, IEA based on NAMPT (Hsa)
- cd40lg.L: implicated via orthology, IEA based on CD40LG (Hsa)
- serpina1.S: marker via orthology, IEA based on SERPINA1 (Hsa)
- mylk.L: implicated via orthology, IEA based on MYLK (Hsa)
- tnf.L: implicated via orthology, IEA based on TNF (Hsa)
- mlxipl.S: implicated via orthology, IEA based on MLXIPL (Hsa)
- serpine1.S: implicated via orthology, IEA based on SERPINE1 (Hsa)
- hnf1a.L: implicated via orthology, IEA based on HNF1A (Hsa)
- hmgcr.L: implicated via orthology, IEA based on HMGCR (Hsa)
- ldlr.S: implicated via orthology, IEA based on LDLR (Hsa)
- hspd1.S: implicated via orthology, IEA based on HSPD1 (Hsa)
- ece1.L: implicated via orthology, IEA based on ECE1 (Hsa)
- arhgap31.L (Rho GTPase activating protein 31 L homeolog): implicated via orthology, IEA based on ARHGAP31 (Hsa)
- alox5ap.L: implicated via orthology, IEA based on ALOX5AP (Hsa)
- fgf2.S: marker via orthology, IEA based on FGF2 (Hsa)
- hes6.L: marker via orthology, IEA based on HES6 (Hsa)
- vegfa.L: marker via orthology, IEA based on VEGFA (Hsa)
- ampd1.S: implicated via orthology, IEA based on AMPD1 (Hsa)
- hnrnpk.L (heterogeneous nuclear ribonucleoprotein K L homeolog): implicated via orthology, IEA based on HNRNPK (Hsa)
- hgf.S: marker via orthology, IEA based on HGF (Hsa)
- tnf.S (tumor necrosis factor S homeolog): implicated via orthology, IEA based on TNF (Hsa)
- ptpn1.L: implicated via orthology, IEA based on PTPN1 (Hsa)
- cbs.L: implicated via orthology, IEA based on CBS (Hsa)
- lta.L: implicated via orthology, IEA based on LTA (Hsa)
- nr3c1.S: implicated via orthology, IEA based on NR3C1 (Hsa)
- f2.S: implicated via orthology, IEA based on F2 (Hsa)
- tnfrsf11b.L: marker via orthology, IEA based on TNFRSF11B (Hsa)
- hsd11b1.S: marker via orthology, IEA based on HSD11B1 (Hsa)
- mylk.S (myosin light chain kinase S homeolog): implicated via orthology, IEA based on MYLK (Hsa)
- dab2ip.S: implicated via orthology, IEA based on DAB2IP (Hsa)
- hes6.S: marker via orthology, IEA based on HES6 (Hsa)
- hes6.2.S: marker via orthology, IEA based on HES6 (Hsa)
- eng.L: marker via orthology, IEA based on ENG (Hsa)
- pdgfd.S: implicated via orthology, IEA based on PDGFD (Hsa)
- ogg1.L: implicated via orthology, IEA based on OGG1 (Hsa)
- cyba.L: implicated via orthology, IEA based on CYBA (Hsa)
- ptpn22.L: implicated via orthology, IEA based on PTPN22 (Hsa)
- hes6.2.L: marker via orthology, IEA based on HES6 (Hsa)
- apoe.L: implicated via orthology, IEA based on APOE (Hsa)
- fgb.S: implicated via orthology, IEA based on FGB (Hsa)
- fabp2.S: implicated via orthology, IEA based on FABP2 (Hsa)
- tcf21.S: implicated via orthology, IEA based on TCF21 (Hsa)
- gstm1.S: implicated via orthology, IEA based on GSTM1 (Hsa)
- f7.S: marker via orthology, IEA based on F7 (Hsa)
- gpx3.S: marker via orthology, IEA based on GPX3 (Hsa)
- srebf1.S: implicated via orthology, IEA based on SREBF1 (Hsa) | marker via orthology, IEA based on SREBF1 (Hsa)
- tp53.S: implicated via orthology, IEA based on TP53 (Hsa)
- gja4.S: implicated via orthology, IEA based on GJA4 (Hsa)
- phactr1.S: implicated via orthology, IEA based on PHACTR1 (Hsa)
- pon2.S: implicated via orthology, IEA based on PON2 (Hsa)
- gpx1.L: marker via orthology, IEA based on GPX1 (Hsa)
- apoa5.S: implicated via orthology, IEA based on APOA5 (Hsa)
- srebf1.L: marker via orthology, IEA based on SREBF1 (Hsa) | implicated via orthology, IEA based on SREBF1 (Hsa)
- lrp8.L: implicated via orthology, IEA based on LRP8 (Hsa)
- brinp3.L: implicated via orthology, IEA based on BRINP3 (Hsa)
- mthfr.S: implicated via orthology, IEA based on MTHFR (Hsa)
- pnpla3.S: implicated via orthology, IEA based on PNPLA3 (Hsa)
- kalrn.L: implicated via orthology, IEA based on KALRN (Hsa)
- nos3.L: implicated via orthology, IEA based on NOS3 (Hsa)
- tnfrsf1a.L: marker via orthology, IEA based on TNFRSF1A (Hsa)
- sod1.L: marker via orthology, IEA based on SOD1 (Hsa)
- mmp9.2.L: implicated via orthology, IEA based on MMP9 (Hsa)
- alox5ap.S: implicated via orthology, IEA based on ALOX5AP (Hsa)
- nr3c1.L (nuclear receptor subfamily 3 group C member 1 L homeolog): implicated via orthology, IEA based on NR3C1 (Hsa)
- arhgap31.S: implicated via orthology, IEA based on ARHGAP31 (Hsa)
- cd40lg.S: implicated via orthology, IEA based on CD40LG (Hsa)
- rbp4.L (retinol binding protein 4 L homeolog): marker via orthology, IEA based on RBP4 (Hsa) | implicated via orthology, IEA based on RBP4 (Hsa)
- crp.L: marker via orthology, IEA based on CRP (Hsa)
- il1b.S: marker via orthology, IEA based on IL1B (Hsa)
- tnni3.S: marker via orthology, IEA based on TNNI3 (Hsa)
- vim.S: marker via orthology, IEA based on VIM (Hsa)
- rbp4.S: marker via orthology, IEA based on RBP4 (Hsa) | implicated via orthology, IEA based on RBP4 (Hsa)
- cdh5.L: marker via orthology, IEA based on CDH5 (Hsa)
- tll1.L: implicated via orthology, IEA based on TLL1 (Hsa)
- abca1.L: implicated via orthology, IEA based on ABCA1 (Hsa)
- ahsg.L: implicated via orthology, IEA based on AHSG (Hsa)
- vegfa.S: marker via orthology, IEA based on VEGFA (Hsa)
- fgf2.L: marker via orthology, IEA based on FGF2 (Hsa)
- tll1.S: implicated via orthology, IEA based on TLL1 (Hsa)
- apom.L: implicated via orthology, IEA based on APOM (Hsa)
- kalrn.S: implicated via orthology, IEA based on KALRN (Hsa)
- edn1.S: implicated via orthology, IEA based on EDN1 (Hsa) | marker via orthology, IEA based on EDN1 (Hsa)
- esr1.S: implicated via orthology, IEA based on ESR1 (Hsa)
- tp53.L: implicated via orthology, IEA based on TP53 (Hsa)
- hgf.L: marker via orthology, IEA based on HGF (Hsa)
- cyp2r1.L (cytochrome P450 family 2 subfamily R member 1 L homeolog): implicated via orthology, IEA based on CYP2R1 (Hsa)
- sod3.L: implicated via orthology, IEA based on SOD3 (Hsa)
- abca1.S: implicated via orthology, IEA based on ABCA1 (Hsa)
- lipc.S: implicated via orthology, IEA based on LIPC (Hsa)
- ngfr.L: marker via orthology, IEA based on NGFR (Hsa)
- ace.L: implicated via orthology, IEA based on ACE (Hsa)
- apob.S: implicated via orthology, IEA based on APOB (Hsa)
- ddah1.L: implicated via orthology, IEA based on DDAH1 (Hsa)

Further genes annotated to more specific terms (137):
- add1.L (adducin 1 L homeolog)
- add1.S (adducin 1 S homeolog)
- adra2b.L (adrenoceptor alpha 2B L homeolog)
- adra2b.S (adrenoceptor alpha 2B S homeolog)
- adrb2.L (adrenoceptor beta 2 L homeolog)
- adrb2.S (adrenoceptor beta 2 S homeolog)
- agt.L (angiotensinogen L homeolog)
- agt.S (angiotensinogen S homeolog)
- akt1.L (AKT serine/threonine kinase 1 L homeolog)
- akt1.S (AKT serine/threonine kinase 1 S homeolog)
- aldh2.L (aaldehyde dehydrogenase 2 family member L homeolog)
- anxa5.L (annexin A5 L homeolog)
- anxa5.S (annexin A5 S homeolog)
- apex1.L (APEX nuclease (multifunctional DNA repair enzyme) 1 L homeolog)
- apex1.S (APEX nuclease (multifunctional DNA repair enzyme) 1 S homeolog)
- apln.L (apelin L homeolog)
- apln.S (apelin S homeolog)
- apoa4.L (apolipoprotein A4 L homeolog)
- apoa4.S (apolipoprotein A4 S homeolog)
- bdnf.L (brain-derived neurotrophic factor L homeolog)
- bdnf.S (brain-derived neurotrophic factor S homeolog)
- c3.L (complement C3 L homeolog)
- c3.S (complement C3 S homeolog)
- cacng4.L (calcium channel, voltage-dependent, gamma subunit 4 L homeolog)
- cacng4.S (calcium channel, voltage-dependent, gamma subunit 4 S homeolog)
- ccn1.L (cellular communication network factor 1 L homeolog)
- ccn1.S (cellular communication network factor 1 S homeolog)
- ciita.L (class II, major histocompatibility complex, transactivator L homeolog)
- ciita.S (class II, major histocompatibility complex, transactivator S homeolog)
- col4a1.L (collagen, type IV, alpha 1 L homeolog)
- col4a1.S (collagen, type IV, alpha 1 S homeolog)
- col6a2.L (collagen, type VI, alpha 2 L homeolog)
- col6a2.S (collagen, type VI, alpha 2 S homeolog)
- col6a3.L (collagen type VI alpha 3 chain L homeolog)
- col6a3.S (collagen type VI alpha 3 chain S homeolog)
- csf3.L (colony stimulating factor 3 L homeolog)
- csf3.S (colony stimulating factor 3 S homeolog)
- ctla4.L (cytotoxic T-lymphocyte associated protein 4 L homeolog)
- ctla4.S (cytotoxic T-lymphocyte associated protein 4 S homeolog)
- cxcl10.L (C-X-C motif chemokine ligand 10 L homeolog)
- cxcl10.S (C-X-C motif chemokine ligand 10 S homeolog)
- cxcr3.L (C-X-C motif chemokine receptor 3 L homeolog)
- cxcr3.S (C-X-C motif chemokine receptor 3 S homeolog)
- cyp2j2.L (cytochrome P450 family 2 subfamily J member 2 L homeolog)
- dram1.L (DNA damage regulated autophagy modulator 1 L homeolog)
- dram1.S (DNA damage regulated autophagy modulator 1 S homeolog)
- epo.L (erythropoietin L homeolog)
- epo.S (erythropoietin S homeolog)
- f12.L (coagulation factor 12 (Hageman factor) L homeolog)
- f13a1.L (coagulation factor XIII, A1 polypeptide L homeolog)
- f13a1.S (coagulation factor XIII, A1 polypeptide S homeolog)
- f5.L (coagulation factor V (proaccelerin, labile factor) L homeolog)
- fabp3.L (fatty acid binding protein 3 L homeolog)
- fabp3.S (fatty acid binding protein 3 S homeolog)
- fgf1.L (fibroblast growth factor 1 L homeolog)
- fgf1.S (fibroblast growth factor 1 S homeolog)
- gata5.L (GATA binding protein 5 L homeolog)
- gata5.S (GATA binding protein 5 S homeolog)
- gclc.L (glutamate-cysteine ligase, catalytic subunit L homeolog)
- gclc.S (glutamate-cysteine ligase, catalytic subunit S homeolog)
- gclm.L (glutamate-cysteine ligase, modifier subunit L homeolog)
- gh1.L (growth hormone 1 L homeolog)
- gh1.S (growth hormone 1 S homeolog)
- gsn.L (gelsolin L homeolog)
- gsn.S (gelsolin S homeolog)
- hif1a.L (hypoxia inducible factor 1 subunit alpha L homeolog)
- hif1a.S (hypoxia inducible factor 1 subunit alpha S homeolog)
- ifngr2.L (interferon gamma receptor 2 (interferon gamma transducer 1), gene 1 L homeolog)
- ifngr2.S (interferon gamma receptor 2 (interferon gamma transducer 1), gene 1 S homeolog)
- igf1.L (insulin like growth factor 1 L homeolog)
- igf1.S (insulin like growth factor 1 S homeolog)
- isl1.L (ISL LIM homeobox 1 L homeolog)
- isl1.S (ISL LIM homeobox 1 S homeolog)
- itgb2.L (integrin subunit beta 2 L homeolog)
- itgb3.L (integrin subunit beta 3 L homeolog)
- itih4.S (inter-alpha-trypsin inhibitor heavy chain family member 4 S homeolog)
- kcnn4.L (potassium channel, calcium activated intermediate/small conductance subfamily N alpha, member 4 L homeolog)
- kcnn4.S (potassium channel, calcium activated intermediate/small conductance subfamily N alpha, member 4 S homeolog)
- kdr.L (kinase insert domain receptor L homeolog)
- kdr.S (kinase insert domain receptor S homeolog)
- lgals2.L (lectin, galactoside binding soluble 2 L homeolog)
- lgals2.S (lectin, galactoside binding soluble 2 S homeolog)
- lmcd1.L (LIM and cysteine-rich domains 1 L homeolog)
- lmcd1.S (LIM and cysteine-rich domains 1 S homeolog)
- lrp1.L (LDL receptor related protein 1 L homeolog)
- lrp1.S (LDL receptor related protein 1 S homeolog)
- lrp6.L (LDL receptor related protein 6 L homeolog)
- lrp6.S (LDL receptor related protein 6 S homeolog)
- lrpap1.L (LDL receptor related protein associated protein 1 L homeolog)
- mbl2.L (mannose binding lectin 2 L homeolog)
- mef2a.L (myocyte enhancer factor 2A L homeolog)
- mef2a.S (myocyte enhancer factor 2A S homeolog)
- mgp.L (matrix Gla protein L homeolog)
- mgp.S (matrix Gla protein S homeolog)
- mif.L (macrophage migration inhibitory factor L homeolog)
- mmp14.L (matrix metallopeptidase 14 L homeolog)
- mmp14.S (matrix metallopeptidase 14 S homeolog)
- mx1.L (MX dynamin-like GTPase 1 L homeolog)
- nppb.L (natriuretic peptide B L homeolog)
- nppb.S (natriuretic peptide B S homeolog)
- npr1.L (natriuretic peptide receptor 1 L homeolog)
- npr1.S (natriuretic peptide receptor 1 S homeolog)
- oaz1.L (ornithine decarboxylase antizyme 1 L homeolog)
- oaz1.S (ornithine decarboxylase antizyme 1 S homeolog)
- pcsk2.L (proprotein convertase subtilisin/kexin type 2 L homeolog)
- pcsk2.S (proprotein convertase subtilisin/kexin type 2 S homeolog)
- plat.L (plasminogen activator, tissue L homeolog)
- ppargc1a.L (PPARG coactivator 1 alpha L homeolog)
- ppargc1a.S (PPARG coactivator 1 alpha S homeolog)
- proc.L (protein C, inactivator of coagulation factors Va and VIIIa L homeolog)
- proc.S (protein C, inactivator of coagulation factors Va and VIIIa S homeolog)
- psma6.L (proteasome subunit alpha 6 L homeolog)
- psma6.S (proteasome subunit alpha 6 S homeolog)
- pten.L (phosphatase and tensin homolog L homeolog)
- pten.S (phosphatase and tensin homolog S homeolog)
- ptgis.L (prostaglandin I2 (prostacyclin) synthase L homeolog)
- ptgs2.L (prostaglandin-endoperoxide synthase 2 L homeolog)
- ptgs2.S (prostaglandin-endoperoxide synthase 2S homeolog)
- ren.S (renin S homeolog)
- sdc4.L (syndecan 4 L homeolog)
- sdc4.S (syndecan 4 S homeolog)
- selp.L (selectin P L homeolog)
- selp.S (selectin P S homeolog)
- serpinc1.L (serpin peptidase inhibitor, clade C (antithrombin), member 1 L homeolog)
- serpinc1.S (serpin peptidase inhibitor, clade C (antithrombin), member 1 S homeolog)
- sod2.L (superoxide dismutase 2 L homeolog)
- sod2.S (superoxide dismutase 2 S homeolog)
- tgfb1.L (transforming growth factor beta 1 L homeolog)
- tgfb1.S (transforming growth factor beta 1 S homeolog)
- th.L (tyrosine hydroxylase L homeolog)
- th.S (tyrosine hydroxylase S homeolog)
- tnfsf11.L (TNF superfamily member 11 L homeolog)
- tnfsf11.S (TNF superfamily member 11 S homeolog)
- tnnt2.L (troponin T2, cardiac type L homeolog)
- txn.L (thioredoxin L homeolog)
- ucp3.L (uncoupling protein 3 (mitochondrial, proton carrier) L homeolog)
- vegfb.L (vascular endothelial growth factor B L homeolog)
